Relations of Homo sapiens GPALPP1 in curated interaction databases, through Pathway Commons

GPALPP1 interacts with ARGLU1 (BioGRID) [PMID 33961781]; ARL6IP4 (IntAct/BioGRID) [PMID 26186194, 28514442, 33961781]; ATXN3 (BioGRID) [PMID 35271311]; CAMKV (IntAct/BioGRID) [PMID 32707033]; CDK8 (IntAct) [PMID 29568061]; CDKL5 (IntAct/BioGRID) [PMID 26186194, 28514442]; CLK2 (IntAct/BioGRID) [PMID 28514442, 33961781]; CTBP2 (IntAct/BioGRID) [PMID 26496610]; DDX23 (BioGRID) [PMID 34079125]; DHX8 (BioGRID) [PMID 34079125]; EWSR1 (BioGRID) [PMID 24999758]; FUOM (IntAct/BioGRID) [PMID 28514442]; H2BC10 (IntAct/BioGRID) [PMID 25281560, 34079125]; H2BC4 (IntAct/BioGRID) [PMID 25281560, 34079125]; H2BC6 (IntAct/BioGRID) [PMID 25281560, 34079125]; H2BC7 (IntAct/BioGRID) [PMID 25281560, 34079125]; H2BC8 (IntAct/BioGRID) [PMID 25281560, 34079125]; HECW2 (BioGRID) [PMID 24163370]; HNF4A (BIND) [PMID 14988562]; MAX (BIND) [PMID 12808131]; NAA40 (BioGRID) [PMID 33916271]; NKAPD1 (IntAct/BioGRID) [PMID 28514442, 33961781]; NR2C2 (BioGRID) [PMID 30463901]; NUP43 (BioGRID) [PMID 37689310]; NUP50 (BioGRID) [PMID 34079125].
GPALPP1 interacts with PIP4K2A (IntAct/BioGRID) [PMID 28514442, 33961781]; PLCD3 (BioGRID) [PMID 33961781]; PNN (IntAct/BioGRID) [PMID 28514442]; PPIA (BioGRID) [PMID 33961781]; PPID (IntAct/BioGRID) [PMID 25036637]; PPIL1 (IntAct/BioGRID) [PMID 28514442, 33961781]; PPIL3 (BioGRID) [PMID 33961781]; RNPS1 (BioGRID) [PMID 33961781]; SF3B3 (BioGRID) [PMID 35831314]; SMAD3 (IntAct/BioGRID) [PMID 26496610]; SNIP1 (IntAct/BioGRID) [PMID 26186194, 28514442, 33961781]; SNRNP40 (BioGRID) [PMID 37689310]; SUPT6H (BioGRID) [PMID 35831314]; TAF1 (BIND) [PMID 12808131]; THOC2 (IntAct/BioGRID) [PMID 26496610]; XPO1 (BioGRID) [PMID 26673895]; ZNF311 (IntAct/BioGRID) [PMID 28514442, 33961781]; ZNF786 (IntAct/BioGRID) [PMID 28514442, 33961781]; ZNF816 (IntAct/BioGRID) [PMID 28514442, 33961781]; ZRANB1 (BioGRID) [PMID 35944360].